# FasR iModulon

Organism: Mycobacterium tuberculosis H37Rv
Source: iModulonDB, dataset modulome
Method: independent component analysis of an RNA expression compendium
Expression variance explained: 0.40%

Member genes:
- fadE5 (Rv0244c): acyl-CoA dehydrogenase FadE5 [Lipid transport and metabolism]
- Rv0859: acyltransferase [Lipid transport and metabolism]
- fadB (Rv0860): fatty oxidation protein FadB [Lipid transport and metabolism]
- echA7 (Rv0971c): enoyl-CoA hydratase EchA7 [Lipid transport and metabolism]
- fadE12 (Rv0972c): acyl-CoA dehydrogenase fadE12 [Lipid transport and metabolism]
- accA2 (Rv0973c): acetyl/propionyl-CoA carboxylase subuit alpha [Lipid transport and metabolism]
- accD2 (Rv0974c): acetyl-/propionyl-CoA carboxylase subunit beta [Lipid transport and metabolism]
- fadE13 (Rv0975c): acyl-CoA dehydrogenase FadE13 [Lipid transport and metabolism]
- Rv0976c: hypothetical protein [Amino acid transport and metabolism]
- Rv1856c: oxidoreductase [Lipid transport and metabolism]
- modA (Rv1857): molybdate ABC transporter substrate-binding lipoprotein ModA [Inorganic ion transport and metabolism]
- fadE20 (Rv2724c): acyl-CoA dehydrogenase FadE20 [Lipid transport and metabolism]

Regulator: fasR
Function: Transcription factor that controls the expression of fatty acid metabolism genes
Category: Fatty Acid/Cholesterol
Overlap with the known regulon: precision 100%, recall 42%
